Organism: Bos taurus
Source: Gene Ontology annotations
Aspect: biological process
Evidence codes: IBA biological aspect of ancestor; IDA direct assay; IEA electronic annotation

Genes annotated directly (3):
- TPPP: involved in, IDA PMID:12093283; IEA; IBA
- TPPP2: involved in, IEA; IBA
- TPPP3: involved in, IEA; IBA

Genes annotated directly: involved in, IEA (4):
- CKAP5 (cytoskeleton associated protein 5)
- HDGFL3 (HDGF like 3)
- TUBA1A (tubulin, alpha 1a)
- TUBB1 (tubulin beta 1 class VI)

Further genes annotated to more specific terms (14):
AKAP9, MZT1, NDEL1, NEDD1, SEH1L, SLAIN2, SSNA1, TUBG1, TUBG2, TUBGCP2, TUBGCP3, TUBGCP4, TUBGCP5, TUBGCP6

GO term: microtubule polymerization
The addition of tubulin heterodimers to one or both ends of a microtubule.
Identifier: GO:0046785
Synonyms: microtubule assembly
Parent terms: is a microtubule polymerization or depolymerization; is a protein polymerization; is a supramolecular fiber organization
Child terms with annotated genes: microtubule nucleation (15)
